Pathway: TCR signaling in naive CD8+ T cells
Species: Mus musculus
Database: NCI-Nature Pathway Interaction Database, Enrichment Map gene sets
Note: members projected from human orthologs

Genes (53):
- Ptpn6 (protein tyrosine phosphatase, non-receptor type 6)
- Trpv6 (transient receptor potential cation channel, subfamily V, member 6)
- Lck (lck proto-oncogene, Src family tyrosine kinase)
- Cd8a (CD8 subunit alpha)
- Shc1 (src homology 2 domain-containing transforming protein C1)
- Prkca (protein kinase C, alpha)
- Hras (Hras proto-oncogene, GTPase)
- Cd28 (CD28 antigen)
- Cd80 (CD80 antigen)
- Cd8b1 (CD8 subunit beta 1)
- Rap1a (Rap1a member of RAS oncogene family)
- Plcg1 (phospholipase C, gamma 1)
- Stim1 (stromal interaction molecule 1)
- Ikbkg (inhibitor of kappaB kinase gamma)
- Lcp2 (lymphocyte cytosolic protein 2)
- B2m (beta-2 microglobulin)
- Chuk (conserved helix-loop-helix ubiquitous kinase)
- Orai1 (ORAI calcium release-activated calcium modulator 1)
- Ikbkb (inhibitor of kappaB kinase beta)
- Sos1 (SOS Ras/Rac guanine nucleotide exchange factor 1)
- Csk (c-src tyrosine kinase)
- Zap70 (zeta-chain (TCR) associated protein kinase)
- Prkce (protein kinase C, epsilon)
- Nras (Nras proto-oncogene, GTPase)
- Cd3g (CD3 antigen, gamma polypeptide)
- Bcl10 (B cell leukemia/lymphoma 10)
- Grb2 (growth factor receptor bound protein 2)
- Fyn (Fyn proto-oncogene, Src family tyrosine kinase)
- Map3k8 (mitogen-activated protein kinase kinase kinase 8)
- Kras (Kras proto-oncogene, GTPase)
- Prkcb (protein kinase C, beta)
- Traf6 (TNF receptor-associated factor 6)
- Pag1 (phosphoprotein associated with glycosphingolipid microdomains 1)
- Prkcq (protein kinase C, theta)
- Pdpk1 (3-phosphoinositide dependent protein kinase 1)
- Cd3d (CD3 antigen, delta polypeptide)
- Cbl (Cbl proto-oncogene)
- Card11 (caspase recruitment domain family, member 11)
- Cd247 (CD247 antigen)
- Prf1 (perforin 1 (pore forming protein))
- Map3k14 (mitogen-activated protein kinase kinase kinase 14)
- Ptprc (protein tyrosine phosphatase receptor type C)
- Malt1 (MALT1 paracaspase)
- Lat (linker for activation of T cells)
- Grap2 (GRB2-related adaptor protein 2)
- H2-Q10 (histocompatibility 2, Q region locus 10)
- Rassf5 (Ras association (RalGDS/AF-6) domain family member 5)
- Rasgrp2 (RAS, guanyl releasing protein 2)
- Cd3e (CD3 antigen, epsilon polypeptide)
- Akt1 (Akt serine/threonine kinase 1)
- Rasgrp1 (RAS guanyl releasing protein 1)
- Cd86 (CD86 antigen)
- Vav1 (vav guanine nucleotide exchange factor 1)
